# TG(20:4(8Z,11Z,14Z,17Z)/16:0/22:6(4Z,7Z,10Z,13Z,16Z,19Z))

Organism: Homo sapiens
Source: Harmonizome dataset HMDB Metabolites of Enzymes
Set type: metabolite
Association: protein-metabolite associations by manual literature curation
Measurement: association by literature curation

Genes (34):
- APOA1 (apolipoprotein A1)
- APOA4 (apolipoprotein A4)
- APOA5 (apolipoprotein A5)
- APOB (apolipoprotein B)
- APOC3 (apolipoprotein C3)
- APOE (apolipoprotein E)
- CD36 (CD36 molecule (CD36 blood group))
- CEL (carboxyl ester lipase)
- CES1 (carboxylesterase 1)
- CETP (cholesteryl ester transfer protein)
- CPT1A (carnitine palmitoyltransferase 1A)
- CPT1B (carnitine palmitoyltransferase 1B)
- CPT2 (carnitine palmitoyltransferase 2)
- DGAT1 (diacylglycerol O-acyltransferase 1)
- DGAT2 (diacylglycerol O-acyltransferase 2)
- LIPA (lipase A, lysosomal acid type)
- LIPC (lipase C, hepatic type)
- LIPE (lipase E, hormone sensitive type)
- LIPF (lipase F, gastric type)
- LIPG (lipase G, endothelial type)
- LPL (lipoprotein lipase)
- MGLL (monoglyceride lipase)
- MOGAT1 (monoacylglycerol O-acyltransferase 1)
- MOGAT2 (monoacylglycerol O-acyltransferase 2)
- MOGAT3 (monoacylglycerol O-acyltransferase 3)
- MTTP (microsomal triglyceride transfer protein)
- P4HB (prolyl 4-hydroxylase subunit beta)
- PLB1 (phospholipase B1)
- PNLIP (pancreatic lipase)
- PNLIPRP1 (pancreatic lipase related protein 1)
- PNLIPRP2 (pancreatic lipase related protein 2 (gene/pseudogene))
- PNPLA3 (patatin like domain 3, 1-acylglycerol-3-phosphate O-acyltransferase)
- PNPLA4 (patatin like domain 4, phospholipase and triacylglycerol lipase)
- SLC27A1 (solute carrier family 27 member 1)

Link: http://www.hmdb.ca/metabolites/HMDB55549
